Organism: Canis lupus familiaris
Source: Gene Ontology annotations
Aspect: biological process
Evidence codes: IEA electronic annotation

Genes annotated directly (3):
- ANKRD1 (ankyrin repeat domain 1): involved in, IEA
- DACH1 (dachshund family transcription factor 1): involved in, IEA
- NIBAN2 (niban apoptosis regulator 2): involved in, IEA

Further genes annotated to more specific terms (10):
ACD, EXOSC10, GNL3L, NAT10, PIF1, STN1, TEN1, TERF1, TERF2, TINF2

GO term: negative regulation of DNA biosynthetic process
Any process that stops, prevents or reduces the frequency, rate or extent of DNA biosynthetic process.
Identifier: GO:2000279
Synonyms: negative regulation of DNA anabolism; negative regulation of DNA biosynthesis; negative regulation of DNA formation; negative regulation of DNA synthesis
Parent terms: is a negative regulation of macromolecule biosynthetic process; is a negative regulation of DNA metabolic process; is a regulation of DNA biosynthetic process
Regulates: negatively regulates DNA biosynthetic process
Child terms with annotated genes: negative regulation of telomere maintenance via telomerase (10)
